# toxin transmembrane transporter activity

Organism: Dictyostelium discoideum
Source: Gene Ontology annotations
Aspect: molecular function
Evidence codes: IEA electronic annotation

Enables the transfer of a toxin from one side of a membrane to the other. A toxin is a poisonous compound (typically a protein) that is produced by cells or organisms and that can cause disease when introduced into the body or tissues of an organism.

Genes annotated directly (1):
- DDB_G0289701 (WD40-like domain-containing protein): enables, IEA

Identifier: GO:0019534
Parent terms: is a transmembrane transporter activity
